Organism: Mus musculus
Source: RegNetwork

Targets (1):
- Tbp (TATA box binding protein)

Regulator: Btaf1 (B-TFIID TATA-box binding protein associated factor 1)
